# establishment of vesicle localization

Organism: Sus scrofa
Source: Gene Ontology annotations
Aspect: biological process
Evidence codes: IEA electronic annotation

The directed movement of a vesicle to a specific location.

Genes annotated directly: involved in, IEA (4):
LIMK2, MYO5A, RAB11A, TESK1

Further genes annotated to more specific terms (55):
- A0A287AYW1
- A0A287B0H3
- AP3B1 (adaptor related protein complex 3 subunit beta 1)
- AP3D1 (adaptor related protein complex 3 subunit delta 1)
- AP3S2 (adaptor related protein complex 3 subunit sigma 2)
- BICDL1 (BICD family like cargo adaptor 1)
- BICDL2 (BICD family like cargo adaptor 2)
- BLOC1S1 (biogenesis of lysosomal organelles complex 1 subunit 1)
- BLOC1S2 (biogenesis of lysosomal organelles complex 1 subunit 2)
- BLOC1S3 (biogenesis of lysosomal organelles complex 1 subunit 3)
- BLOC1S4 (biogenesis of lysosomal organelles complex 1 subunit 4)
- BLOC1S5 (biogenesis of lysosomal organelles complex 1 subunit 5)
- BTBD8 (BTB domain containing 8)
- CADPS (calcium dependent secretion activator)
- CADPS2 (calcium dependent secretion activator 2)
- CCDC186 (coiled-coil domain containing 186)
- CLN3 (CLN3 lysosomal/endosomal transmembrane protein, battenin)
- COPS5 (COP9 signalosome subunit 5)
- DNM1 (dynamin 1)
- DNM2 (dynamin 2)
- DNM3 (dynamin 3)
- DTNBP1 (dystrobrevin binding protein 1)
- DYNC1I1 (dynein cytoplasmic 1 intermediate chain 1)
- F1RZ35
- FYCO1 (FYVE and coiled-coil domain autophagy adaptor 1)
- HAP1 (huntingtin associated protein 1)
- HTT (huntingtin)
- KIF16B (kinesin family member 16B)
- KIF1C (kinesin family member 1C)
- KIF5B (kinesin family member 5B)
- KIF5C (kinesin family member 5C)
- KIFC2 (kinesin family member C2)
- LIN7A (lin-7 homolog A, crumbs cell polarity complex component)
- LIN7B (lin-7 homolog B, crumbs cell polarity complex component)
- MREG (melanoregulin)
- MX1 (MX dynamin like GTPase 1)
- MX2 (MX dynamin like GTPase 2)
- PDZD11 (PDZ domain containing 11)
- PPFIA2 (PTPRF interacting protein alpha 2)
- RAB17 (RAB17, member RAS oncogene family)
- RAB1A (RAB1A, member RAS oncogene family)
- RAB27A (RAB27A, member RAS oncogene family)
- RAB3A (RAB3A, member RAS oncogene family)
- SNAPIN (SNAP associated protein)
- SNCA (synuclein alpha)
- SPG11 (SPG11 vesicle trafficking associated, spatacsin)
- STXBP1 (syntaxin binding protein 1)
- STXBP2 (syntaxin binding protein 2)
- STXBP3 (syntaxin binding protein 3)
- TMEM230 (transmembrane protein 230)
- TRAK2 (trafficking kinesin protein 2)
- TRIM46 (tripartite motif containing 46)
- UNC13A (unc-13 homolog A)
- UNC13C (unc-13 homolog C)
- VAMP7 (vesicle associated membrane protein 7)

Identifier: GO:0051650
Synonyms: establishment of vesicle localisation
Parent terms: is a vesicle localization; is a establishment of localization in cell; is a establishment of organelle localization
Child terms with annotated genes: synaptic vesicle transport (29); establishment of pigment granule localization (5); vesicle cytoskeletal trafficking (31); dense core granule transport (2); exosomal secretion (3); dense core granule exocytosis (7)
